GO term: mast cell differentiation
Species: Gallus gallus
Database: Gene Ontology annotations
Description: The process in which a relatively unspecialized myeloid precursor cell acquires the specialized features of a mast cell. A mast cell is a cell that is found in almost all tissues containing numerous basophilic granules and capable of releasing large amounts of histamine and heparin upon activation.
Identifier: GO:0060374
Parent terms: is a myeloid leukocyte differentiation
Aspect: biological process
Evidence codes: IEA electronic annotation

Genes annotated directly (1):
- KIT (KIT proto-oncogene, receptor tyrosine kinase): involved in, IEA
